psychotic disorder
Homo sapiens, Harmonizome dataset DISEASES Text-mining Gene-Disease Association Evidence Scores

A cognitive disorder that involves abnormal thinking and perceptions resulting in a disconnection with reality. (Human Disease Ontology, DOID_2468)

Set type: disease
Association: gene-disease associations from automated text-mining of biomedical literature
Measurement: association by text-mining

Genes (1308):
NRG1, DRD2, DISC1, DTNBP1, COMT, DRD3, GRM2, ZNF804A, BDNF, PVALB, DAO, DAOA, HTR1A, RGS4, GAD1, RELN, DRD4, GRM3, CHRNA4, HTR2A, PNP, CHRNA7, GRM5, NRXN1, SLC6A4,
ERBB4, PDE10A, PRODH, GRIN2B, CHRFAM7A, HTR2C, NTS, CACNA1C, CNR1, SYN3, GRIA1, CYP2D6, DRD1, GRIN2A, CYP2D7, TH, ZDHHC8, GABRB2, FGA, PDE4B, SLC6A3, FOS, PIP4K2A, KCNN3, ANK3,
SRR, TSNAX, GAD2, SYN2, TAAR6, LRRTM1, CCK, DBH, TPH1, NRGN, SLC17A7, TAP1, MIR137, MAOA, CYP1A2, NRG3, GRIN1, NDEL1, GRIN2D, NPAS3, HTR3A, GRIK1, NPEPPS, CPLX1, PPP3CC,
NPS, CALY, S100B, GRIN2C, CPLX2, GRIA2, NDE1, GRIK4, GRIK3, SLC6A1, CALB1, DAD1, HRH3, MAP6, TBX1, INS, HOMER1, DRD5, SLC18A2, PPP1R1B, MTHFR, NPY, TPH2, CLINT1, AKT1,
SYNGR1, IMPA2, GRM1, PPP1R9B, CA4, FZD3, TAAR1, AADAT, SLC1A1, SLC18A1, DPYSL2, NGF, CALB2, ARVCF, NDUFV2, SLC1A2, EGR3, PDLIM5, SLC6A2, PRL, PICK1, ACHE, CHRM1, CSMD1, UHMK1,
NOTCH4, GRM4, QKI, SYP, PLXNA2, SP4, MFGE8, TACR3, HTR5A, PCM1, CMYA5, ACSL6, ANKK1, PPIG, DGCR8, GRID1, CNP, SLC1A3, GPR85, NR4A2, PLA2G4A, TCF4, HTR3B, HTR6, HINT1,
FXYD6, LEP, HRAS, LRRTM2, MYT1L, YWHAH, POMC, CYFIP1, GRIA4, SOD2, VIPR2, NTF3, SLC17A6, FEZ1, ADRA2A, NTNG2, ABCA13, CCKAR, IPO5, TRANK1, SNAP25, BRD1, DLG4, GRM7, CNTNAP2,
CRH, SULT4A1, GSK3B, MOBP, GRIN3A, DDC, RAPGEF6, MAOB, DGCR6, PLA2G4C, OLIG2, DNMT1, BLOC1S5, CREB1, NTNG1, NLGN2, NKAPL, SNAP23, TRH, PAFAH1B1, GRIA3, AHI1, PDE4A, SHANK3, SLC1A6,
SNRNP70, OXT, ARRB2, ADRA1A, SLC12A2, CHRNB2, WBP1L, BCHE, CHAT, GRIN3B, APOD, CORT, PCDH11X, PLA2G1B, ITIH3, ADNP2, ZKSCAN4, SST, NCS1, SYN1, OXTR, IL6, KIAA0513, DLG1, CSF2RB,
NALCN, MDGA1, PRG4, FOLH1, TAC1, PCDH12, GNB1L, TNIK, DLG3, GCLC, KMO, PREP, ARC, HTR1B, AUTS2, DGKH, GABRA1, ADORA2A, DLGAP3, APOE, BPI, VGF, APPL1, NRXN3, NPAS1,
GAP43, ESS2, CLOCK, DCXR, CALM1, IFT54, H2BC11, IL2, PCNT, HTR7, CHRNA2, CROCC, RTN4R, PLCB1, RTN4, DBI, UFD1, SRPX2, CNTNAP5, MAP2, GABRB1, DGCR2, KALRN, ADCY2, HIVEP2,
GABRA4, MBP, ADCYAP1, CTXN3, CHGB, MIR346, ALDH3B1, SDF4, CALM2, LHX6, RSRC1, PIK3C3, GPRIN2, YWHAE, GPX1, KPNA3, CALM3, GRIK5, SLC6A9, TNF, UPF3B, GABRR3, GPRIN3, CCKBR, NCAN,
TRIM26, PGBD1, XKR4, LYRM4, HCRT, KYAT3, MLC1, NRXN2, GRM8, RGS2, GPX5, PDYN, GPX4, ARRB1, GLUL, DDO, NLGN1, NTSR1, AHSG, GNAL, SYT11, JMJD7-PLA2G4B, PCDH11Y, ADRA2C, TNXB,
IL1B, EGR4, RGS9, ADNP, GPR50, PLA2G4B, ERBB3, CCDC68, PENK, ADRA1D, MEGF10, GPR88, DLGAP1, GABRA6, HMOX2, TNXA, PCLO, NR3C1, DLX1, CAMK2G, GABRR2, IMPA1, VRK2, NRG2, TIMELESS,
RIC3, SEPTIN5, BLOC1S3, VLDLR, HTR1D, HSPA1B, CDC42EP4, MPC2, DORIP1, MOXD1, APOL5, ZNF480, TSNARE1, RETREG2, SYNDIG1, LMAN2L, NECAB1, HLA-C, FAAH, ETNPPL, SLC1A4, VSNL1, NRCAM, PLLP, CTNNA2,
DOC2A, CNNM2, HTR4, DTNB, NCAM1, SLC1A5, HTR3D, STON2, APP, ASTN2, OR2K2, FAM91A1, PHETA1, AAMDC, LRRC4B, CCDC3, ZKSCAN2, SAP25, INTS4, HP1BP3, GHRL, CCDC149, CCDC60, SEZ6, SNX29,
ATF7IP2, MINDY2, INSIG2, ZNF385D, GABRG2, TENM4, SOX10, KCNS3, NSF, HLA-A, FYN, ASTN1, F10, NTAN1, PAWR, GABRR1, TAAR2, CCDC86, GCLM, IL2RB, SLC23A3, GNAO1, CAMK2A, SLC18A3, FABP7,
CAT, APOL1, MECP2, ST8SIA2, CHRM4, IDO1, SNAPIN, IL3RA, FOXP2, ZBED4, PHYKPL, DAGLB, RHOBTB3, MCHR1, DNMT3B, NDST3, STXBP1, BLOC1S1, CDC42SE2, FLNA, ARHGEF11, FGD1, SYT4, RNF17, RXFP3,
GABBR1, SRGAP3, DIXDC1, SERPINA3, ELP1, SRGAP2, TFIP11, PIK3C2A, IFITM3, DAGLA, LXN, KAT5, CRP, DYNC2I1, ITGA2, TRIM10, PI4KA, GSC2, AP3M1, B4GALNT2, SIGMAR1, RBM10, MDH1, CSF2RA, GABRB3,
GSTT2, NDUFS4, SLC32A1, HSPA1A, HDAC9, PDE4D, LY96, OPRM1, RBFOX3, LRRC7, SULT2B1, FOSB, GSTT2B, CABP1, ALDH1L1, OFCC1, GLS2, EGR2, CTNNA3, GFRA2, GABRA2, AVP, HCRTR1, ABCB1, PLEKHA6,
GLT8D1, MTIF2, SLC6A5, HRH1, GFAP, RGS10, CYP2C19, CNTF, ADAMTSL3, CP, KCNJ4, CACNB2, GRID2, DLST, SYNGAP1, DCLK2, KCNQ2, CRMP1, KCNAB1, LSAMP, RAI1, FBXW2, SLC7A10, CACNG5, HAPLN2,
CYP3A4, SHANK1, BACE1, NDUFS1, FMO3, FABP3, C2orf80, LDLRAD4, RBP2, STX7, COMTD1, KIF17, MAB21L1, FAM174B, H3-7, ZNF507, DEFB1, NOS1AP, DPYS, CHMP1A, MCTP2, TUBGCP5, TDO2, IL1RN, HAPLN4,
CNIH1, NPAS4, H3-3B, H3-3A, TBR1, SLC12A5, GPHN, GAN, SLC25A27, RAC1, NAA50, PRKAB2, APOBEC3C, TRMT2A, FIGN, TAF1L, NXPH1, ST8SIA4, CHI3L1, PTK7, GLS, EHMT1, SRRT, MSS51, NTRK3,
AMY1C, AMY1A, AMY1B, HLA-DQB1, RNASE2, GRIK2, PDE7B, RAB3A, IL2RA, MDH2, PLP1, NEUROD2, TTLL11, DNAH8, ENAH, DOCK4, CNIH4, WIZ, EIF4G3, ARK2C, RNF144A, SLC6A13, KCNH1, FTO, KCNH2,
PCDHB4, DVL3, PIK3C2G, PTGS2, TOMM70, ARK2N, VAMP1, SLC17A8, ABAT, KCNC1, AKAP5, LRFN4, IFT22, NPSR1, PSD, CDH12, AVPR1A, NDUFS7, GRIP1, SARM1, SIRPB1, VAPA, SRCIN1, GLRA2, SLC25A18,
GAS2L1, TES, MYT1, ZFR2, JMJD6, FTCD, POM121L2, PITX3, DCX, CGNL1, ATP2A2, NEK4, RAC3, WAC, KCNN1, SELENBP1, IRS4, FOXJ2, NAPG, ESR1, HMBS, SNX31, KCNQ5, UGT1A4, SEL1L3,
LY6H, HSPA1L, RASD2, RBFOX1, KDM5C, LINC02694, TAS2R38, CAP1, GABBR2, DNAAF11, HTR1E, AMBRA1, TLR3, LRRTM4, GNB3, MAG, APOL2, DNAJC9, ENKUR, GLO1, SMUG1, DYNLL2, PPP6R1, SULT6B1, COX18,
TRIM15, WEE2, ZNF74, SLC29A4, NRN1, CEACAM21, PRSS16, PER3, SDSL, MAD1L1, LRP8, DVL2, CPZ, PLSCR4, PTGFRN, PPP3CB, PBRM1, CAMK2B, TACR1, SHMT1, MAP3K3, DCTN5, SHMT2, ACE, DDX60L,
PI4K2B, RORB, TYROBP, AKAP9, MAPT, NDUFS3, ZDHHC12, OR1A1, HLA-E, ADAMTS2, BMAL1, LRP12, MGLL, GABRP, LHX5, EIF4ENIF1, TRIM40, CA1, PPP3CA, NCOA7, ZC3H13, EED, DCLK1, CLEC19A, NTN1,
HCAR2, ADRB3, IGSF9, PER1, MAP4, HAPSTR1, DKK4, IL10, PPP2R2B, GPSM3, ENO2, MED15, GRK6, PPP1R3F, POM121L7P, DBN1, FEV, CAPN14, VIP, EN2, GABRA5, HOPX, PCDH9, FKBP5, GATC,
CACNG2, HSPA9, SHANK2, PAF1, MYO16, CYP2C9, SCGB1A1, ITIH1, PRKAB1, HCFC2, CNIH2, IFITM2, GHR, HDAC4, ATF5, SYT1, FBXO2, EML5, SBNO2, CELF3, RTKN2, NAPEPLD, ADK, MIR185, PORCN,
ST8SIA6, YWHAG, R3HDML, ACTB, HDAC1, ASCL1, AKR7A2, PRRC2A, NGFR, ARSA, NIPA2, MARCKS, CSN1S1, GUCY1B2, C15orf32, NCALD, PYY, CA14, NDUFV1, SLC25A1, STX1A, GALNT7, LRFN3, WDR1, MARCHF7,
PCDH17, PAH, PRIMA1, PTPRA, BCL9, CDK5, DNMT3A, NPL, LAP3, NOS1, GBP6, SLC6A11, PGRMC1, FGFR1, UNC80, TWNK, PRKAG1, PHLPP1, ST6GALNAC3, NELFCD, SLC36A1, HLA-DQB3, HPCA, ACTG1, PHGDH,
PPP1R2, TARBP2, FADS2, STYK1, GPR137B, FGFBP3, MGAM, GRK3, AS3MT, NFASC, GSK3A, ATF4, NPAS2, ABCA7, QPRT, HNMT, MPIG6B, IGF1, GPRASP2, HACD2, PABPC5, GDNF, LRFN5, SAT1, NDUFB11,
HP, ITIH4, PTGDS, RIMBP2, HTR1F, PIK3AP1, KCNIP1, RGS7, OPCML, TSPAN18, SRY, INE1, KCNF1, HPR, PNPLA2, GABRA3, SLC15A1, QRFPR, PRDM16, LMOD2, OLIG1, MTNR1A, SUGT1, LRFN1, SLC22A23,
PRKAR2B, ARHGEF10, RLN3, HSPA12A, CDH18, MSRA, BOD1, SLC12A6, CHST10, PLA2G6, SCG2, MACROD2, ADAR, SCTR, CD79A, ARL5B, TRIOBP, TYR, ENTPD4, ARCN1, PPP1CB, TAGLN3, NCKAP5, SLC25A12, KCNA1,
MCHR2, CTNND2, ARHGAP18, ALS2CL, HLA-F, HCG4P11, PPP1R17, KARS1, PRKCI, ARNT2, ADSS2, ACO2, ADCY3, AFMID, SCAND2P, AKAP8, DPP10, L1CAM, SOX5, FBXO45, STAU1, TMEM200C, SLC39A3, TMEM200A, TET1,
CLDN5, SNORA29, HRH4, LRFN2, SCAMP1, ORC3, SDCCAG8, SEC24C, EPHA4, TSPO, LUZP2, NRG4, ADAMTS12, MFAP3L, F2, CACNA1B, CALR, SERPINA13P, ULK4, FMR1, FBXL17, SLC38A2, UGT8, NTM, KIAA0319,
TRIM9, PLEKHG3, POU3F2, GGT1, ADAM7, COL21A1, MPP3, SLC25A11, SLC39A9, ZDHHC15, CSNK1E, CNR2, GNA15, HTR3E, HSPA4, JARID2, GPS1, JAKMIP1, ARHGEF9, RIMS3, HTR3C, TRDN, ABHD6, MYH13, NGEF,
HLA-DOB, PLA2G4D, ZP3, CDC42EP3, ADH6, IL1A, VDR, CHRNA10, ALB, CASP3, FBXO41, XBP1, EGR1, NETO1, SETDB1, CHD8, CCDC88A, DECR1, STX12, PTPRZ1, GPANK1, MPG, GLYAT, SLITRK2, MIOS,
PRSS23, GAPDH, YWHAZ, CDC42, AVPR1B, RNF5, HLA-B, AGRP, SLC10A4, SULT2A1, KCNQ4, PRKAA2, NQO2, AOX1, BDH1, CHRNA6, HDAC3, SEPTIN7, GNA11, NPDC1, SUCLG2, MAPK14, ENDOD1, CHRNA5, PSMD9,
BLOC1S2, MTOR, KIF5A, HMGCS1, SNTG2, SLC39A8, APBA2, ZNF157, WWC1, C1QTNF3, HOOK3, NMT1, NR4A1, VAMP2, MPZL1, GET4, TNFRSF1A, DDX60, PPP2R2C, TTR, COX5A, BEGAIN, APOBEC3B, B3GNT7, UPF3A,
CREM, EPHA3, MAP1B, AGA, PPEF2, FGFR2, SRC, CFAP74, MGP, CHRNB3, PNPO, CYREN, IFIT2, PTGES3, SMG6, PRKAA1, SCN7A, GAL, TNR, C9orf72, NTRK2, GSTM1, MYCBP2, SGIP1, GSTA1,
LHX2, SMARCA2, DCC, IFITM1, CD4, VPS39, NOVA2, ZBTB12, ERAS, TOP3B, CHN2, NNMT, CORO1B, KCNIP3, GABRQ, NFKBID, CDH10, MARK1, SPTBN4, TMTC1, SCRG1, DPYSL3, SEMA3D, ACSM1, JUN,
NSG1, PPP4C, WARS1, HAPLN3, TFAP2A, SYT6, ELANE, KLHL21, FGF17, GPR78, CNTNAP4, NLGN4X, TOB2, SLC6A12, CARTPT, MOG, SLC36A2, TAF1, ADAD2, OTX1, USP46, NETO2, GSTT4, GSTT1, CTSC,
ADH1B, PXDN, PPP5C, PZP, DNAJA2, UNC5C, PCDH18, ADAMTSL1, PAX6, TFCP2, CRLF1, MC4R, CRHBP, RXRB, TOX, MARS1, PTPN12, BLOC1S6, CTCF, MT1X, TOB1, ROBO2, DDN, EN1, LBR,
EXOC4, PKIA, RND1, PTPRD, PPP2CB, CFB, HPS4, INHBE, PPP6C, NEUROD6, GFRA3, ADORA1, OTOR, SCD, GMPR, SLC36A4, KLHL1, FGF22, COG7, REM1, TUBA8, FOXD3, ALG9, KYNU, PPP3R1,
RNF40, PDE4DIP, CSMD2, CYP26C1, ARHGAP32, NEUROD1, SPRY4, ADCY4, CAPZA2, DLG2, ST3GAL1, ADGRA3, GPR139, LYNX1, POU3F1, GSR, KIF2A, DDR1, SP3, IL1RAPL1, HSPA12B, ITPR3, AP2B1, CNRIP1, LARS2,
CRYZ, ZDHHC13, PSMB2, PTPN21, DAZAP1, PKNOX2, HIRA, ABCF1, RIT2, ADA, SEMA3A, CNTN4, PNMT, PTCHD1, ATP5F1B, EXOSC3, HMG20A, MSRB2, CHST8, PYCR2, PYCR3, CCL2, GSTA3, BCO1, PPP1CC,
CSF3, MASP2, GSTA2, GSTA4, DPP6, SLC1A7, ALDOC, B3GNT1, MYO9B, ADCY7, GNAI1, C4B, CARS1, KIF13A, FUT8, MDGA2, BAG3, SERPINB6, CTSK, EPRS1, FXYD1, CHRM2, EPHA5, LHB, TKT,
IDH2, IDH1, RREB1, GOT1, GOT2, CHRNA9, C19orf33, DEFA4, PDSS1, SLC27A2, SH3BP5, PXT1, CACNA2D4, ACSL4, CHRNB1, KCNK6, MEF2D, VRK1, PTPRG, DMRTA1, GFRA1, IL18RAP, BSN, SLC25A4, MIR107,
IL18R1, SIRT1, PRKCA, CHRNB4, IL10RA, NEUROG1, CLNK, NADK, PDZK1IP1, IL18BP, TBK1, SIRT5, EVL, PIDD1, GZMM, KDM1A, CHRNA1, PTER, PER2, SDHA, SIX1, MLXIPL, CNOT2, APOA5, CAPN10,
ENPP1, S100A12, CRX, SERPIND1, PPEF1, CPNE3, NPY1R, SLC36A3
